carotene metabolic process
Drosophila melanogaster, Gene Ontology annotations

The chemical reactions and pathways involving carotenes, hydrocarbon carotenoids.

Identifier: GO:0016119
Synonyms: carotene metabolism
Parent terms: is a terpene metabolic process
Child terms with annotated genes: carotene catabolic process (1)
Aspect: biological process
Evidence codes: IDA direct assay

Genes annotated directly (1):
- ninaB (neither inactivation nor afterpotential B): involved in, IDA PMID:11158606; IDA PMID:19020100
